Torsion dystonia
Homo sapiens, Enrichr library Rare Diseases GeneRIF ARCHS4 Predictions

Set type: genes associated with a disease
Resource: https://www.ncbi.nlm.nih.gov/gene/about-generif

Genes (200):
ABR, AC013264.1, ADAR, ADCY7, AHNAK, AK5, AKAP11, AKAP13, AKNA, ANKRD44, AP000769.1, APOL6, ARAP2, ARHGAP26, ATM, ATP6V1B2, ATP8A1, ATR, B4GALNT2, BACH1, BCL2, BIRC6, BLTP1, BNIP3L, BOD1L1,
BTN3A1, CAMK4, CCDC85A, CEP350, CFLAR, CIITA, CR1, CRYBG1, CTB-133G6.1, CTXN3, CYB5R4, CYLD, CYTH1, DCAF12, DDHD1, DDX17, DDX60L, DIP2B, DMXL2, DNAJC6, DOCK10, DOCK11, DOCK2, DOCK8, DST,
DTX3L, E2F3P1, EPB41, EPG5, EPS15, ERAP1, ERBIN, ETS1, FAM13B, FCGR2C, FGD2, FGL2, FRYL, GAS7, GOLGA5P1, GPRASP1, GVINP1, HAPSTR1, HECA, HECTD4, HELB, HERC1, HIVEP2, HLA-DQA1, HPCAL4,
IDS, IGF2R, IKZF1, IKZF3, IL10RA, INPP4A, IQGAP1, IQSEC1, ITPR2, ITSN2, KDM4C, KDM7A, KIAA0513, KLF13, KMT2C, LCP1, LMTK2, LNPEP, LRRK2, LYST, MACF1, MAP3K1, MAP3K2, MARCHF8, MARF1,
MBNL3, MFSD6, MKRN1, MORC3, MX2, MYCBP2, MYO5A, N4BP2L2, NCKAP1L, NIN, NLRC5, NR3C1, OGFRL1, OGT, PARP14, PCNX1, PEX5L, PLCG2, PLEKHA2, PNMA8B, PPM1A, PPP1R16B, PPP3R1, PRDM2, PREPL,
PRKCB, PRKCE, PTK2B, PTPRC, PTPRJ, RABGAP1L, RASGRF1, RASSF2, REL, RELCH, RESF1, RICTOR, RIOK3, RIPOR2, RNF169, RNF213, RORA, RPAP2, SAMD9, SCN2A, SFT2D2, SIK3, SLFN12L, SLFN5, SMARCA2,
SMCHD1, SMG1, SMG1P1, SNAP25, SNCA, SNX29, SOD2, SORL1, SP140, SPG11, SPTAN1, SSH2, STK4, SV2B, SV2C, SYNE1, SYNJ1, SYT1, TACC1, TASOR, TCP11L2, TENT5C, TEP1, TET2, TIAM1,
TIGD1, TLDC2, TMEM14EP, TMOD2, TRANK1, TRAPPC10, TRIM22, TRIP12, TUT7, UBR2, USP15, USP24, USP34, UTRN, VCPIP1, VPS13C, VPS13D, WDFY3, WDFY4, WNK1, XAF1, XRN1, YOD1, ZBTB37, ZFYVE26
